Organism: Drosophila melanogaster
Source: FlyBase phenotype annotations (phenotypic class, or the anatomical structure affected)

Genes whose perturbation gives this phenotype (4):
- Fas3 (Fasciclin 3): Fas3<E25> PMID:9374410; Fas3<Mhc.PC> PMID:9374410
- numb (numb): numb<1> PMID:8426233
- Tig (Tiggrin): Tig<x> PMID:9521906
- rho (rhomboid): rho<5> PMID:8426233

Phenotype: muscle cell of abdominal 2 ventral longitudinal muscle 4
Any muscle cell (FBbt:00005074) that is part of some abdominal 2 ventral longitudinal muscle 4 (FBbt:00058532).
Identifier: FBbt:00000715
Synonyms: A2 VL4 cell
Parent terms: is a muscle cell of A1-7 ventral longitudinal muscle 4; is a abdominal 2 ventral longitudinal muscle cell; part of abdominal 2 ventral longitudinal muscle 4
